Ssbp2
Mus musculus, miEAA, miRTarBase mature

microRNAs (3):
- mmu-miR-297a-5p
- mmu-miR-124-3p
- mmu-miR-149-5p
